Organism: Homo sapiens
Source: Harmonizome dataset GO Molecular Function Annotations
Set type: molecular function
Association: gene-molecular function associations from curated gene annotations
Measurement: association by literature curation

Genes (14):
SLC6A13, SLC6A9, SLC1A2, SLC32A1, SLC36A1, SLC36A2, SLC38A1, SLC6A12, SLC36A3, SLC6A5, SLC1A1, SLC6A1, SLC6A11, SLC6A15

Gene set: cation:amino acid symporter activity
Catalysis of the transfer of a solute or solutes from one side of a membrane to the other according to the reaction: amino acid(out) + cation(out) = amino acid(in) + cation(in). (Gene Ontology, GO_0005416)
Link: http://amigo.geneontology.org/amigo/term/GO:0005416
